microRNA set: Prion disease (part 1 of 2)
Species: Homo sapiens
Database: miEAA, KEGG mature

microRNAs (1783):
hsa-miR-3181, hsa-miR-337-3p, hsa-miR-4287, hsa-miR-675-3p, hsa-miR-1276, hsa-miR-382-5p, hsa-miR-4756-3p, hsa-miR-4272, hsa-miR-548l, hsa-miR-4802-5p, hsa-miR-125a-5p, hsa-miR-589-5p, hsa-miR-6836-3p, hsa-miR-505-5p, hsa-miR-542-3p, hsa-miR-3146, hsa-miR-6501-3p, hsa-miR-5681a, hsa-miR-548o-3p, hsa-miR-891a-3p, hsa-miR-4328, hsa-miR-320b, hsa-miR-3975, hsa-miR-526b-5p, hsa-miR-4653-5p,
hsa-miR-552-3p, hsa-miR-3162-3p, hsa-miR-373-5p, hsa-miR-3668, hsa-miR-4667-3p, hsa-miR-455-3p, hsa-miR-10b-5p, hsa-miR-6734-3p, hsa-miR-6800-3p, hsa-miR-7162-3p, hsa-miR-3143, hsa-miR-2467-5p, hsa-miR-6884-3p, hsa-miR-762, hsa-miR-505-3p, hsa-miR-3666, hsa-miR-662, hsa-miR-1291, hsa-miR-3622a-5p, hsa-miR-22-5p, hsa-miR-1238-3p, hsa-miR-374c-5p, hsa-miR-6809-3p, hsa-miR-6129, hsa-miR-30a-3p,
hsa-miR-6876-5p, hsa-miR-7156-5p, hsa-miR-4255, hsa-miR-6506-5p, hsa-miR-4289, hsa-miR-3125, hsa-miR-4802-3p, hsa-miR-4273, hsa-miR-493-3p, hsa-miR-8485, hsa-miR-597-5p, hsa-miR-588, hsa-miR-7706, hsa-miR-6892-3p, hsa-miR-4753-5p, hsa-miR-219a-1-3p, hsa-let-7a-3p, hsa-miR-4667-5p, hsa-miR-342-5p, hsa-miR-7703, hsa-miR-543, hsa-miR-513a-3p, hsa-miR-369-3p, hsa-miR-670-3p, hsa-miR-6511a-5p,
hsa-miR-4282, hsa-miR-578, hsa-miR-548ap-3p, hsa-miR-3909, hsa-miR-4675, hsa-miR-18b-3p, hsa-miR-552-5p, hsa-miR-1295b-5p, hsa-miR-3977, hsa-miR-19b-3p, hsa-miR-124-3p, hsa-miR-5004-5p, hsa-miR-3611, hsa-miR-6791-3p, hsa-miR-7106-5p, hsa-miR-146a-5p, hsa-miR-6835-5p, hsa-miR-103a-3p, hsa-miR-4723-3p, hsa-miR-3163, hsa-miR-365a-5p, hsa-miR-6753-5p, hsa-miR-3680-3p, hsa-miR-6753-3p, hsa-miR-4528,
hsa-miR-6769b-5p, hsa-miR-2861, hsa-miR-8054, hsa-miR-6805-3p, hsa-miR-7110-3p, hsa-miR-4680-5p, hsa-miR-593-5p, hsa-miR-96-5p, hsa-miR-5089-3p, hsa-miR-132-3p, hsa-miR-5690, hsa-miR-1205, hsa-miR-140-5p, hsa-miR-3149, hsa-miR-4668-5p, hsa-miR-450b-5p, hsa-miR-3177-5p, hsa-miR-4451, hsa-miR-548ad-5p, hsa-miR-4644, hsa-miR-4472, hsa-miR-3913-3p, hsa-miR-371a-5p, hsa-miR-3929, hsa-miR-548w,
hsa-miR-5684, hsa-miR-149-3p, hsa-miR-196b-5p, hsa-miR-7704, hsa-miR-449a, hsa-miR-211-5p, hsa-miR-130a-5p, hsa-miR-580-3p, hsa-miR-1296-3p, hsa-miR-4505, hsa-miR-4271, hsa-miR-27b-5p, hsa-miR-6806-5p, hsa-miR-767-5p, hsa-miR-6756-5p, hsa-miR-6754-5p, hsa-miR-3145-5p, hsa-miR-6126, hsa-miR-519d-3p, hsa-miR-6789-5p, hsa-miR-32-5p, hsa-miR-4715-3p, hsa-miR-33a-3p, hsa-miR-137-3p, hsa-miR-4297,
hsa-miR-3152-3p, hsa-miR-4705, hsa-miR-1287-5p, hsa-miR-7705, hsa-miR-205-3p, hsa-miR-4770, hsa-miR-4659b-3p, hsa-miR-421, hsa-miR-5091, hsa-let-7b-3p, hsa-miR-1255b-2-3p, hsa-miR-574-5p, hsa-miR-346, hsa-miR-3160-5p, hsa-miR-8065, hsa-miR-6808-5p, hsa-miR-6859-3p, hsa-miR-6514-3p, hsa-miR-6803-5p, hsa-miR-4786-3p, hsa-miR-3620-5p, hsa-miR-3976, hsa-miR-4729, hsa-miR-3945, hsa-miR-6780b-3p,
hsa-miR-7847-3p, hsa-miR-2117, hsa-miR-3714, hsa-miR-5692b, hsa-miR-4314, hsa-miR-3662, hsa-miR-6887-5p, hsa-miR-6516-5p, hsa-miR-633, hsa-miR-6826-3p, hsa-miR-4425, hsa-miR-603, hsa-miR-6763-3p, hsa-miR-3689a-3p, hsa-miR-196a-5p, hsa-miR-1226-5p, hsa-miR-3622a-3p, hsa-miR-4323, hsa-miR-181c-3p, hsa-miR-3184-3p, hsa-miR-4500, hsa-miR-940, hsa-miR-8084, hsa-miR-4696, hsa-miR-206,
hsa-miR-1972, hsa-miR-1976, hsa-miR-454-5p, hsa-miR-629-5p, hsa-miR-4268, hsa-miR-4517, hsa-miR-890, hsa-miR-3960, hsa-miR-3133, hsa-miR-4441, hsa-miR-302d-3p, hsa-miR-144-3p, hsa-miR-4777-3p, hsa-miR-302a-3p, hsa-let-7e-5p, hsa-miR-30d-3p, hsa-miR-6844, hsa-miR-514a-5p, hsa-miR-610, hsa-miR-339-3p, hsa-miR-7114-3p, hsa-miR-34a-5p, hsa-miR-548aj-5p, hsa-miR-100-5p, hsa-miR-499b-3p,
hsa-miR-525-5p, hsa-miR-185-3p, hsa-miR-2276-5p, hsa-miR-4492, hsa-miR-4714-3p, hsa-miR-1185-1-3p, hsa-miR-3925-5p, hsa-miR-92a-2-5p, hsa-miR-4761-5p, hsa-miR-4752, hsa-miR-496, hsa-miR-3064-3p, hsa-miR-551b-5p, hsa-let-7g-3p, hsa-miR-222-3p, hsa-miR-6130, hsa-miR-3616-5p, hsa-miR-21-5p, hsa-miR-3158-5p, hsa-miR-5589-3p, hsa-miR-6772-5p, hsa-miR-1911-3p, hsa-miR-4674, hsa-miR-1304-5p, hsa-miR-6892-5p,
hsa-miR-6085, hsa-miR-135a-5p, hsa-miR-3132, hsa-miR-6870-3p, hsa-miR-3175, hsa-miR-661, hsa-miR-6838-5p, hsa-miR-147b-3p, hsa-miR-4283, hsa-miR-302d-5p, hsa-miR-4739, hsa-miR-887-3p, hsa-miR-4999-3p, hsa-miR-3123, hsa-miR-4443, hsa-miR-7973, hsa-miR-6789-3p, hsa-miR-4253, hsa-miR-509-5p, hsa-miR-5195-5p, hsa-miR-3606-3p, hsa-miR-3064-5p, hsa-miR-548x-5p, hsa-miR-4471, hsa-miR-4682,
hsa-miR-6742-3p, hsa-miR-6770-5p, hsa-miR-1257, hsa-miR-1323, hsa-miR-6720-3p, hsa-miR-4713-5p, hsa-miR-30c-5p, hsa-miR-6502-5p, hsa-miR-490-5p, hsa-miR-6890-5p, hsa-miR-941, hsa-miR-584-3p, hsa-miR-4772-3p, hsa-miR-6778-5p, hsa-miR-4654, hsa-miR-4753-3p, hsa-miR-4448, hsa-miR-548av-3p, hsa-miR-7154-5p, hsa-miR-214-5p, hsa-miR-5739, hsa-miR-125b-2-3p, hsa-miR-1825, hsa-miR-576-5p, hsa-miR-570-5p,
hsa-miR-3614-3p, hsa-miR-374b-3p, hsa-miR-3606-5p, hsa-miR-1247-3p, hsa-miR-6887-3p, hsa-miR-138-1-3p, hsa-miR-548ao-5p, hsa-miR-320c, hsa-miR-641, hsa-miR-4745-5p, hsa-miR-23c, hsa-miR-4423-5p, hsa-miR-148a-5p, hsa-miR-6757-5p, hsa-miR-5699-5p, hsa-miR-655-3p, hsa-miR-518c-5p, hsa-miR-4726-5p, hsa-miR-1246, hsa-miR-301b-3p, hsa-miR-4279, hsa-miR-2054, hsa-miR-6834-5p, hsa-miR-644a, hsa-miR-668-5p,
hsa-miR-192-5p, hsa-miR-4456, hsa-miR-6732-5p, hsa-miR-5572, hsa-miR-326, hsa-miR-4769-3p, hsa-miR-4475, hsa-miR-3065-5p, hsa-miR-6726-5p, hsa-miR-6821-3p, hsa-miR-891a-5p, hsa-miR-548ay-3p, hsa-miR-4483, hsa-miR-429, hsa-miR-8073, hsa-miR-324-3p, hsa-miR-5688, hsa-miR-520h, hsa-miR-4758-3p, hsa-miR-3160-3p, hsa-miR-449c-3p, hsa-miR-5193, hsa-miR-6885-3p, hsa-miR-1184, hsa-miR-6768-5p,
hsa-miR-4755-3p, hsa-miR-585-5p, hsa-miR-6884-5p, hsa-miR-379-5p, hsa-miR-1252-3p, hsa-miR-548a-5p, hsa-miR-185-5p, hsa-miR-4511, hsa-miR-378a-5p, hsa-miR-374a-3p, hsa-miR-623, hsa-miR-7157-3p, hsa-miR-335-5p, hsa-miR-4433a-3p, hsa-miR-328-3p, hsa-miR-676-5p, hsa-miR-200c-3p, hsa-miR-802, hsa-miR-6833-3p, hsa-miR-4434, hsa-miR-4436b-5p, hsa-miR-4307, hsa-miR-1270, hsa-miR-497-5p, hsa-miR-7855-5p,
hsa-miR-3646, hsa-miR-371b-3p, hsa-miR-4804-3p, hsa-miR-6514-5p, hsa-miR-3117-5p, hsa-miR-6851-3p, hsa-miR-6810-5p, hsa-miR-3686, hsa-miR-651-3p, hsa-miR-432-3p, hsa-miR-6737-3p, hsa-miR-181d-5p, hsa-miR-595, hsa-miR-141-3p, hsa-miR-4324, hsa-miR-5194, hsa-miR-328-5p, hsa-miR-7-5p, hsa-miR-3168, hsa-miR-4473, hsa-miR-634, hsa-miR-513c-3p, hsa-miR-372-3p, hsa-miR-4780, hsa-miR-188-3p,
hsa-miR-4537, hsa-miR-562, hsa-miR-6512-3p, hsa-miR-5694, hsa-miR-365b-3p, hsa-miR-1202, hsa-miR-24-3p, hsa-miR-4725-5p, hsa-miR-6853-5p, hsa-miR-203a-3p, hsa-miR-5703, hsa-miR-4727-5p, hsa-miR-6745, hsa-miR-26a-5p, hsa-miR-6752-5p, hsa-miR-3127-3p, hsa-miR-99b-3p, hsa-miR-431-5p, hsa-miR-3934-5p, hsa-miR-6837-5p, hsa-miR-6715b-5p, hsa-miR-4531, hsa-miR-215-3p, hsa-miR-374a-5p, hsa-miR-2355-3p,
hsa-miR-6790-3p, hsa-miR-4502, hsa-miR-1193, hsa-miR-3675-3p, hsa-miR-3126-5p, hsa-miR-1273h-3p, hsa-miR-1250-3p, hsa-miR-30a-5p, hsa-miR-498-5p, hsa-miR-8076, hsa-miR-4474-3p, hsa-miR-3192-5p, hsa-miR-6722-3p, hsa-miR-4763-3p, hsa-miR-539-5p, hsa-miR-193a-5p, hsa-miR-3187-3p, hsa-miR-1247-5p, hsa-miR-590-3p, hsa-miR-4795-3p, hsa-miR-573, hsa-miR-577, hsa-miR-548aq-5p, hsa-miR-223-5p, hsa-miR-5186,
hsa-miR-6509-5p, hsa-miR-18b-5p, hsa-miR-548d-3p, hsa-miR-3918, hsa-miR-5002-5p, hsa-miR-6078, hsa-miR-3137, hsa-miR-6843-3p, hsa-miR-676-3p, hsa-miR-541-5p, hsa-miR-3972, hsa-miR-499a-3p, hsa-miR-506-5p, hsa-miR-549a-3p, hsa-miR-6778-3p, hsa-miR-5580-3p, hsa-miR-6081, hsa-miR-92a-3p, hsa-miR-548t-3p, hsa-miR-764, hsa-miR-204-3p, hsa-miR-6859-5p, hsa-miR-6825-5p, hsa-miR-6773-3p, hsa-miR-584-5p,
hsa-miR-452-5p, hsa-miR-508-5p, hsa-miR-520f-3p, hsa-miR-708-5p, hsa-miR-548az-3p, hsa-miR-3671, hsa-miR-766-5p, hsa-miR-500a-3p, hsa-miR-6771-5p, hsa-miR-6832-5p, hsa-miR-2113, hsa-miR-582-5p, hsa-miR-139-5p, hsa-miR-16-2-3p, hsa-miR-4648, hsa-miR-4457, hsa-miR-5696, hsa-miR-4760-3p, hsa-miR-548c-5p, hsa-miR-4720-3p, hsa-miR-1470, hsa-miR-509-3-5p, hsa-miR-3148, hsa-miR-499a-5p, hsa-miR-4791,
hsa-miR-4683, hsa-miR-21-3p, hsa-miR-1248, hsa-miR-548ay-5p, hsa-miR-548ap-5p, hsa-miR-3609, hsa-miR-4524a-3p, hsa-miR-6772-3p, hsa-miR-6074, hsa-miR-1343-3p, hsa-miR-302c-5p, hsa-miR-3150b-3p, hsa-miR-6864-5p, hsa-miR-4768-3p, hsa-miR-605-3p, hsa-miR-451a, hsa-miR-26b-5p, hsa-miR-5588-3p, hsa-miR-4516, hsa-miR-129-1-3p, hsa-miR-4760-5p, hsa-miR-3156-3p, hsa-miR-3681-3p, hsa-miR-564, hsa-miR-8086,
hsa-miR-127-5p, hsa-miR-6733-3p, hsa-miR-146b-5p, hsa-miR-30b-5p, hsa-miR-216a-5p, hsa-miR-148a-3p, hsa-miR-139-3p, hsa-miR-4468, hsa-miR-1178-3p, hsa-miR-1185-2-3p, hsa-miR-1301-5p, hsa-miR-2682-3p, hsa-miR-497-3p, hsa-miR-1912-3p, hsa-miR-3688-5p, hsa-miR-7113-5p, hsa-miR-4691-3p, hsa-miR-34b-3p, hsa-miR-519b-3p, hsa-miR-520a-5p, hsa-miR-620, hsa-miR-4641, hsa-miR-8081, hsa-miR-3202, hsa-miR-7156-3p,
hsa-miR-6827-3p, hsa-miR-495-3p, hsa-miR-142-5p, hsa-miR-7111-5p, hsa-miR-6077, hsa-miR-2277-3p, hsa-miR-126-3p, hsa-miR-7111-3p, hsa-miR-219a-5p, hsa-miR-4695-3p, hsa-miR-892b, hsa-miR-7976, hsa-miR-5571-5p, hsa-miR-3921, hsa-miR-548e-5p, hsa-miR-6089, hsa-miR-4743-5p, hsa-miR-33a-5p, hsa-miR-4709-5p, hsa-miR-548c-3p, hsa-miR-522-5p, hsa-miR-4685-3p, hsa-miR-6788-5p, hsa-miR-193b-3p, hsa-miR-6877-3p,
hsa-miR-20a-5p, hsa-miR-4684-3p, hsa-miR-376a-3p, hsa-miR-646, hsa-miR-224-5p, hsa-miR-6870-5p, hsa-miR-4269, hsa-miR-367-5p, hsa-miR-548ar-3p, hsa-miR-548ag, hsa-miR-548am-5p, hsa-miR-548am-3p, hsa-miR-1277-5p, hsa-miR-4709-3p, hsa-miR-4717-5p, hsa-miR-5006-5p, hsa-miR-4306, hsa-miR-637, hsa-miR-939-5p, hsa-miR-1283, hsa-miR-7160-5p, hsa-miR-3127-5p, hsa-miR-6869-5p, hsa-miR-548f-5p, hsa-miR-126-5p,
hsa-miR-488-3p, hsa-miR-765, hsa-miR-1207-5p, hsa-miR-4659a-5p, hsa-miR-3617-5p, hsa-miR-6743-5p, hsa-miR-208b-5p, hsa-miR-599, hsa-miR-6791-5p, hsa-miR-769-5p, hsa-miR-6799-3p, hsa-miR-1322, hsa-miR-33b-5p, hsa-miR-4659a-3p, hsa-miR-5009-3p, hsa-miR-6858-3p, hsa-miR-548an, hsa-miR-30d-5p, hsa-miR-4669, hsa-miR-4489, hsa-miR-6515-5p, hsa-miR-5581-5p, hsa-miR-298, hsa-miR-4800-5p, hsa-miR-9-3p,
hsa-miR-1234-3p, hsa-miR-1208, hsa-miR-6856-3p, hsa-miR-7975, hsa-miR-8085, hsa-miR-4656, hsa-miR-4261, hsa-miR-519d-5p, hsa-miR-212-5p, hsa-miR-449b-5p, hsa-miR-4330, hsa-miR-367-3p, hsa-miR-153-5p, hsa-miR-7162-5p, hsa-miR-3147, hsa-miR-3680-5p, hsa-miR-3154, hsa-miR-875-5p, hsa-miR-3660, hsa-miR-1307-3p, hsa-miR-650, hsa-miR-501-5p, hsa-miR-3913-5p, hsa-miR-4690-3p, hsa-miR-5004-3p,
hsa-miR-4671-5p, hsa-miR-4757-5p, hsa-miR-29b-3p, hsa-miR-6131, hsa-miR-6880-5p, hsa-miR-4538, hsa-miR-4700-5p, hsa-miR-8055, hsa-miR-548h-3p, hsa-miR-6814-5p, hsa-miR-6763-5p, hsa-miR-6749-3p, hsa-miR-892c-3p, hsa-miR-150-5p, hsa-miR-3200-5p, hsa-miR-6779-5p, hsa-miR-4724-5p, hsa-miR-3157-3p, hsa-miR-30e-3p, hsa-miR-23a-5p, hsa-miR-548ax, hsa-miR-5010-3p, hsa-miR-3916, hsa-miR-330-3p, hsa-miR-383-3p,
hsa-miR-7845-5p, hsa-miR-4267, hsa-miR-557, hsa-miR-1292-3p, hsa-miR-5088-3p, hsa-miR-5011-3p, hsa-miR-769-3p, hsa-miR-29b-2-5p, hsa-miR-6808-3p, hsa-miR-5010-5p, hsa-miR-887-5p, hsa-miR-1299, hsa-miR-6758-5p, hsa-miR-4447, hsa-miR-1296-5p, hsa-miR-6811-3p, hsa-miR-3188, hsa-miR-5008-3p, hsa-miR-759, hsa-miR-651-5p, hsa-miR-504-3p, hsa-miR-548ah-3p, hsa-miR-3152-5p, hsa-miR-6737-5p, hsa-miR-4524b-5p,
hsa-miR-548ac, hsa-miR-6080, hsa-miR-432-5p, hsa-miR-1185-5p, hsa-miR-7160-3p, hsa-miR-3937, hsa-miR-372-5p, hsa-miR-6797-5p, hsa-miR-99b-5p, hsa-miR-3194-3p, hsa-miR-1266-5p, hsa-miR-92b-3p, hsa-miR-6858-5p, hsa-miR-510-5p, hsa-miR-6885-5p, hsa-miR-412-3p, hsa-miR-4453, hsa-miR-519c-5p, hsa-miR-655-5p, hsa-miR-149-5p, hsa-let-7d-5p, hsa-miR-6794-3p, hsa-miR-579-3p, hsa-miR-192-3p, hsa-miR-6780a-5p,
hsa-miR-521, hsa-miR-6797-3p, hsa-miR-4712-3p, hsa-miR-3679-5p, hsa-miR-187-3p, hsa-miR-1236-3p, hsa-miR-218-5p, hsa-miR-484, hsa-miR-135b-5p, hsa-miR-6501-5p, hsa-miR-34c-5p, hsa-miR-4522, hsa-miR-1272, hsa-miR-520c-3p, hsa-miR-4251, hsa-miR-374b-5p, hsa-miR-425-3p, hsa-miR-5089-5p, hsa-miR-548u, hsa-miR-204-5p, hsa-miR-3922-5p, hsa-miR-34b-5p, hsa-miR-5000-5p, hsa-miR-6798-5p, hsa-miR-6867-3p,
hsa-miR-491-5p, hsa-miR-410-3p, hsa-miR-548at-3p, hsa-miR-4777-5p, hsa-miR-18a-5p, hsa-miR-129-5p, hsa-miR-409-3p, hsa-miR-3167, hsa-miR-6875-3p, hsa-miR-135a-3p, hsa-miR-889-5p, hsa-miR-6769a-3p, hsa-miR-4309, hsa-miR-376c-5p, hsa-miR-4310, hsa-miR-2116-3p, hsa-miR-548b-3p, hsa-miR-3157-5p, hsa-miR-6747-5p, hsa-miR-338-5p, hsa-miR-17-5p, hsa-miR-147a, hsa-miR-300, hsa-miR-6788-3p, hsa-miR-6729-5p,
hsa-miR-4308, hsa-miR-200b-3p, hsa-miR-6507-3p, hsa-miR-4708-5p, hsa-miR-542-5p, hsa-miR-3122, hsa-miR-3170, hsa-miR-6851-5p, hsa-miR-6891-5p, hsa-miR-6761-5p, hsa-miR-6819-3p, hsa-miR-6509-3p, hsa-miR-181c-5p, hsa-miR-15a-3p, hsa-miR-106a-5p, hsa-miR-548e-3p, hsa-miR-933, hsa-miR-6878-5p, hsa-miR-4779, hsa-miR-516a-3p, hsa-miR-4689, hsa-miR-5680, hsa-miR-1303, hsa-miR-6729-3p, hsa-miR-3663-5p,
hsa-miR-642b-3p, hsa-miR-1290, hsa-miR-324-5p, hsa-miR-4751, hsa-miR-151a-5p, hsa-miR-548o-5p, hsa-miR-485-5p, hsa-miR-3612, hsa-miR-6766-5p, hsa-miR-3155a, hsa-miR-921, hsa-miR-653-5p, hsa-miR-6883-3p, hsa-miR-1262, hsa-miR-142-3p, hsa-miR-937-5p, hsa-miR-4493, hsa-miR-16-5p, hsa-miR-6079, hsa-miR-6727-3p, hsa-miR-628-3p, hsa-miR-7161-5p, hsa-miR-339-5p, hsa-miR-5582-3p, hsa-miR-4539,
hsa-miR-520g-3p, hsa-miR-4678, hsa-miR-4480, hsa-miR-195-5p, hsa-miR-93-5p, hsa-miR-613, hsa-miR-3924, hsa-miR-636, hsa-miR-3664-5p, hsa-miR-6804-5p, hsa-miR-622, hsa-miR-1343-5p, hsa-miR-4293, hsa-miR-7-1-3p, hsa-miR-3135b, hsa-miR-205-5p, hsa-miR-27a-5p, hsa-miR-6776-5p, hsa-miR-450a-1-3p, hsa-miR-155-5p, hsa-miR-1910-3p, hsa-miR-520f-5p, hsa-miR-302b-5p, hsa-miR-548p, hsa-miR-98-3p,
hsa-miR-6820-3p, hsa-miR-4803, hsa-miR-495-5p, hsa-miR-145-5p, hsa-miR-128-3p, hsa-miR-20b-5p, hsa-miR-208b-3p, hsa-miR-335-3p, hsa-miR-5196-5p, hsa-miR-660-3p, hsa-miR-6086, hsa-miR-4761-3p, hsa-miR-548as-5p, hsa-miR-3194-5p, hsa-miR-1253, hsa-miR-6883-5p, hsa-miR-520a-3p, hsa-miR-101-3p, hsa-miR-216b-3p, hsa-miR-4266, hsa-miR-2110, hsa-miR-17-3p, hsa-miR-4510, hsa-miR-4670-5p, hsa-miR-4695-5p,
hsa-miR-4710, hsa-miR-6799-5p, hsa-miR-27b-3p, hsa-miR-1913, hsa-miR-6765-5p, hsa-miR-4733-3p, hsa-miR-6738-3p, hsa-miR-4731-5p, hsa-miR-616-5p, hsa-miR-483-5p, hsa-miR-3973, hsa-miR-1233-3p, hsa-miR-3936, hsa-miR-302a-5p, hsa-miR-4504, hsa-miR-1908-5p, hsa-miR-6877-5p, hsa-miR-186-5p, hsa-miR-4685-5p, hsa-miR-6871-5p, hsa-miR-548aq-3p, hsa-miR-656-5p, hsa-miR-4691-5p, hsa-miR-370-5p, hsa-miR-574-3p
